Organism: Homo sapiens
Source: miEAA, TransmiR Transcription factors precursor

microRNAs (22):
hsa-let-7b, hsa-let-7i, hsa-mir-10396a, hsa-mir-12136, hsa-mir-1302-4, hsa-mir-221, hsa-mir-3181, hsa-mir-330, hsa-mir-3648-2, hsa-mir-378b, hsa-mir-4485, hsa-mir-4511, hsa-mir-4751, hsa-mir-484, hsa-mir-5010, hsa-mir-6506, hsa-mir-663a, hsa-mir-6732, hsa-mir-6788, hsa-mir-6853, hsa-mir-766, hsa-mir-8085

microRNA set: RELB
